# FENRETINIDE

Organism: Homo sapiens
Source: DSigDB
Evidence: PubChem bioassay activity

Targets (24):
- ESR1 (estrogen receptor 1): Potency 6.007 uM; Ratio Potency (uM) 9.52052 uM; Potency 15.8489 uM
- MDM4 (MDM4 regulator of p53)
- MAPT (microtubule associated protein tau): Potency 15.8489 uM
- DRD3 (dopamine receptor D3)
- MTOR (mechanistic target of rapamycin kinase): Potency 18.4927 uM
- ATXN2 (ataxin 2): Potency 28.1838 uM; Potency 31.6228 uM
- PPARG (peroxisome proliferator activated receptor gamma): Potency 70.9645 uM
- CYP3A4 (cytochrome P450 family 3 subfamily A member 4): Potency 15.8489 uM
- AR (androgen receptor): Ratio Potency (uM) 8.9339 uM; Potency 14.1593 uM; Ratio Potency (uM) 17.5925 uM; Potency 23.9145 uM
- TP53 (tumor protein p53): Potency 15.8489 uM
- TDP1 (tyrosyl-DNA phosphodiesterase 1): Potency 6.5131 uM; Potency 8.1995 uM; Potency 10.3225 uM; Potency 10.5931 uM
- MDM2 (MDM2 proto-oncogene)
- IL1B (interleukin 1 beta)
- EHMT2 (euchromatic histone lysine methyltransferase 2): Potency 12.5893 uM
- PLA2G7 (phospholipase A2 group VII)
- TNFRSF10B (TNF receptor superfamily member 10b)
- IDH1 (isocitrate dehydrogenase (NADP(+)) 1): Potency 14.581 uM
- THPO (thrombopoietin): Potency 10.0 uM
- CYP19A1 (cytochrome P450 family 19 subfamily A member 1): Potency 13.3332 uM; Potency 28.0017 uM
- DRD2 (dopamine receptor D2)
- ALDH1A1 (aldehyde dehydrogenase 1 family member A1): Potency 17.7828 uM; Potency 19.9526 uM
- CBX1 (chromobox 1): Potency 39.8107 uM
- GLS (glutaminase): Potency 12.5893 uM
- NFKB1 (nuclear factor kappa B subunit 1): Potency 6.3096 uM
